Disease: autosomal dominant progressive external ophthalmoplegia with mitochondrial DNA deletions 3
Species: Xenopus tropicalis
Database: Alliance of Genome Resources disease annotations
Description: A chronic progressive external ophthalmoplegia that has material basis in heterozygous mutation in the TWNK gene on chromosome 10q24.31.
Identifier: DOID:0111520
Synonyms: PEOA3; progressive external ophthalmoplegia, autosomal dominant 3
Parent terms: is a autosomal dominant disease; is a chronic progressive external ophthalmoplegia
Evidence codes: IEA electronic annotation

Associated genes (1):
- twnk (twinkle mtDNA helicase): implicated via orthology, IEA based on TWNK (Hsa), Twnk (Mmu), mtDNA-helicase (Dme)
